GO term: ceramide transport
Species: Rattus norvegicus
Database: Gene Ontology annotations
Description: The directed movement of ceramides into, out of or within a cell, or between cells, by means of some agent such as a transporter or pore. Ceramides are a class of lipid composed of sphingosine linked to a fatty acid.
Identifier: GO:0035627
Parent terms: is a lipid transport; is a nitrogen compound transport
Child terms with annotated genes: ER to Golgi ceramide transport (4); ceramide translocation (3); ceramide 1-phosphate transport (6); ganglioside GM1 transport to membrane (1)
Aspect: biological process
Evidence codes: IBA biological aspect of ancestor; IEA electronic annotation; ISO sequence orthology

Genes annotated directly (5):
- Abca12 (ATP binding cassette subfamily A member 12): acts upstream of or within, ISO | involved in, IEA; ISO
- Abca13 (ATP binding cassette subfamily A member 13): involved in, IEA; ISO
- Osbp (oxysterol binding protein): involved in, IEA; ISO
- Pltp (phospholipid transfer protein): involved in, IBA; IEA; ISO
- Vapa (VAMP associated protein A): involved in, ISO

Genes annotated directly: involved in, IBA (4):
- Cptp (ceramide-1-phosphate transfer protein)
- ENSRNOG00000064148
- Gltp (glycolipid transfer protein)
- Gltpd2 (glycolipid transfer protein domain containing 2)

Further genes annotated to more specific terms (8):
- Abcb1b (ATP-binding cassette, sub-family B member 1B)
- Abcb1a (ATP binding cassette subfamily B member 1A)
- Sgpp1 (sphingosine-1-phosphate phosphatase 1)
- Plekha8 (pleckstrin homology domain containing A8)
- Abca2 (ATP binding cassette subfamily A member 2)
- Psap (prosaposin)
- Mttp (microsomal triglyceride transfer protein)
- Cert1 (ceramide transporter 1)
